Organism: Homo sapiens
Source: Harmonizome dataset DisGeNET Gene-Disease Associations
Set type: disease
Association: gene-disease associations curated from genetic association studies
Measurement: genetic association by data aggregation from genome-wide association and other genetic association studies

Genes (16):
- AKT1 (AKT serine/threonine kinase 1)
- APC (APC regulator of Wnt signaling pathway)
- CD44 (CD44 molecule (IN blood group))
- CYP26A1 (cytochrome P450 family 26 subfamily A member 1)
- EGFR (epidermal growth factor receptor)
- F5 (coagulation factor V)
- FMO3 (flavin containing dimethylaniline monoxygenase 3)
- GREM1 (gremlin 1, DAN family BMP antagonist)
- ITIH4 (inter-alpha-trypsin inhibitor heavy chain 4)
- LRG1 (leucine rich alpha-2-glycoprotein 1)
- MCC (MCC regulator of Wnt signaling pathway)
- MSH3 (mutS homolog 3)
- MUTYH (mutY DNA glycosylase)
- NTHL1 (nth like DNA glycosylase 1)
- PTGS2 (prostaglandin-endoperoxide synthase 2)
- SOD2 (superoxide dismutase 2)

Gene set: Familial Intestinal Polyposis
Link: https://www.disgenet.org/browser/0/1/0/C2713443
